Clostridium botulinum A str. Hall: curated Gene Ontology annotations
Source: UniProt-GOA
Evidence codes: EXP inferred from experiment; IDA direct assay; IMP mutant phenotype; IPI physical interaction; ISS sequence or structural similarity

cellular hyperosmotic salinity response (biological process, GO:0071475)
- dnaK (Chaperone protein DnaK): involved in, IMP PMID:21378058

cellular response to acidic pH (biological process, GO:0071468)
- dnaK: involved in, IMP PMID:21378058

cellular response to cold (biological process, GO:0070417)
- cspB (CSD domain-containing protein): involved in, IMP PMID:21367479

cellular response to heat (biological process, GO:0034605)
- dnaK: involved in, IMP PMID:21378058

glycerol metabolic process (biological process, GO:0006071)
- glpK (Glycerol kinase): involved in, ISS

ornithine metabolic process (biological process, GO:0006591)
- ceo (N(5)-(carboxyethyl)ornithine synthase): involved in, IDA PMID:19933367

N5-(carboxyethyl)ornithine synthase activity (molecular function, GO:0047126)
- ceo: enables, IDA PMID:19933367

aminopeptidase activity (molecular function, GO:0004177)
- pip (Proline iminopeptidase): enables, ISS

glycerol kinase activity (molecular function, GO:0004370)
- glpK: enables, ISS

metalloendopeptidase activity (molecular function, GO:0004222)
- botA (Botulinum neurotoxin type A): enables, EXP PMID:8103915; enables, EXP PMID:8294407

peptidoglycan glycosyltransferase activity (molecular function, GO:0008955)
- pbpA (Penicillin-binding protein 1A): enables, ISS

protein binding (molecular function, GO:0005515)
- ha70 (Hemagglutinin component HA-70 C-terminal domain-containing protein): enables, IPI with UniProtKB:A5HZZ5 PMID:24948737; enables, IPI with UniProtKB:P09803 PMID:24948737; enables, IPI with UniProtKB:Q45914 PMID:24948737
- ha17 (Hemagglutinin component of the neurotoxin complex): enables, IPI with UniProtKB:A5HZZ4 PMID:24948737; enables, IPI with UniProtKB:A5HZZ6 PMID:24948737
- ha33 (Ricin B lectin domain-containing protein): enables, IPI with UniProtKB:A5HZZ5 PMID:24948737

serine-type D-Ala-D-Ala carboxypeptidase activity (molecular function, GO:0009002)
- pbpA: enables, ISS
